Phenotype: premature cranial suture closure
Species: Mus musculus
Database: Mouse Genome Informatics, Mammalian Phenotype annotations of single-gene genotypes
Description: early closure of one or more of the joints (sutures) between the bones of the skull; can cause alterations in head shape, facial features, brain growth and, in rare cases, damage to the brain due to increased pressure inside the skull
Identifier: MP:0000081
Synonyms: cranial suture synostosis; craniostosis; craniosynostosis; early fusion of cranial sutures
Parent terms: is a premature craniofacial suture closure
Child terms with annotated genes: premature coronal suture closure (7); premature sagittal suture closure (3); premature lambdoid suture closure (5); premature squamoparietal suture closure (1); premature metopic suture closure (5)

Genes whose perturbation gives this phenotype (8):
- Ahdc1 (AT hook, DNA binding motif, containing 1): Ahdc1<em#Oro>/? PMID:35585237
- Bey (bulgy-eye): Bey/Bey<+> PMID:9626498
- Erf (Ets2 repressor factor): Erf<tm1Gmav>/Erf<tm2Gmav> PMID:23354439; Erf<tm2Gmav>/Erf<tm2.1Gmav> PMID:23354439
- Fgfr1 (fibroblast growth factor receptor 1): Fgfr1<tm2.1Cxd>/Fgfr1<tm2.1Cxd> PMID:10942429; Fgfr1<tm2.1Cxd>/Fgfr1<+> PMID:10942429
- Fgfr2 (fibroblast growth factor receptor 2): Fgfr2<tm4Lni>/Fgfr2<+> PMID:15316116; Fgfr2<tm1Schl>/Fgfr2<+> PMID:17132737; Fgfr2<tm3.1Lni>/Fgfr2<tm3.1Lni> PMID:12135917; 1 more
- Tgfbr1 (transforming growth factor, beta receptor I): Tgfbr1<tm1.1Hcd>/Tgfbr1<+> PMID:24355923
- Thrb (thyroid hormone receptor beta): Thrb<tm1.1Syc>/Thrb<tm1.1Syc> PMID:12677005; Thrb<tm1.1Syc>/Thrb<tm1.1Syc> PMID:16051666
- Twist1 (twist basic helix-loop-helix transcription factor 1): Twist1<tm1Bhr>/Twist1<+> PMID:12221714; Twist1<tm1Bhr>/Twist1<+> PMID:15030764; Twist1<Ska10>/Twist1<+> PMID:15030764; 1 more

Further genes annotated to more specific terms (7):
- Axin2 (axin 2)
- Dusp6 (dual specificity phosphatase 6)
- Fgf9 (fibroblast growth factor 9)
- Fgfr3 (fibroblast growth factor receptor 3)
- Frem1 (Fras1 related extracellular matrix protein 1)
- Gli3 (GLI-Kruppel family member GLI3)
- Hdac4 (histone deacetylase 4)
